Reduced tissue mannosyl-oligosaccharide glucosidase activity
Homo sapiens, Human Phenotype Ontology gene annotations

Activity of mannosyl-oligosaccharide glucosidase (MOGS) in tissues below the lower limit of normal. MOGS activity can be measured in multiple tissues including liver and cultured fibroblasts.

Identifier: HP:6000576
Parent terms: is a Abnormal tissue enzyme concentration or activity

Genes with this phenotype in their diseases (1):
- MOGS (mannosyl-oligosaccharide glucosidase): MOGS-congenital disorder of glycosylation (OMIM:606056, 1/1)
